Organism: Danio rerio
Source: FishEnrichr library GO Biological Process GeneRIF
Set type: genes linked to the term through PubMed papers that mention both

Genes (10):
adgrg1 dla gle1 gna12a gna13a ihhb mir125b-1 shha smad3a smad3b

Set: neural precursor cell proliferation (GO:0061351)
